Transcription factor: fkh-6 (Forkhead transcription factor fkh-6)
Species: Caenorhabditis elegans
Database: TFLink, small- and large-scale evidence

Targets (17):
- atad-3 (ATPase family AAA domain-containing protein 3)
- sre-23 (Serpentine Receptor, class E (Epsilon))
- fld-1 (TLC domain-containing protein fld-1)
- gcy-33 (Soluble guanylate cyclase gcy-33;guanylate cyclase)
- ajm-1 (Apical junction molecule;Apical junction molecule ajm-1)
- chst-1 (Carbohydrate sulfotransferase chst-1)
- cyn-10 (Peptidyl-prolyl cis-trans isomerase 10)
- dnj-29 (J domain-containing protein)
- mrps-28 (Mitochondrial Ribosomal Protein, Small)
- nrde-2 (Nuclear exosome regulator NRDE2)
- spcs-3 (Signal peptidase complex subunit 3)
- wrt-3 (Warthog protein 3)
- idhg-1 (Isocitrate dehydrogenase)
- eel-1 (HECT-type E3 ubiquitin transferase)
- mlcd-1 (Malonyl-CoA decarboxylase, mitochondrial)
- prp-19 (Pre-mRNA-processing factor 19)
- emb-1 (Anaphase-promoting complex subunit emb-1)
